# PMC7913953 F3

Organism: Homo sapiens
Source: Enrichr library PFOCR Pathways 2023
Set type: genes read from a pathway figure of a published paper
Resource: https://pfocr.wikipathways.org/

Genes (19):
PCNA, BUB1, PLK1, RAD21, STAG2, INS, INS2, MYT1, CDK2, SKP2, MDM2, DBF4, MAK, SMC3, CDC20, STAG1, SMAD4, CDK7, CDC6

Study: PMC7913953
